# SLC6A20

Organism: Homo sapiens
Source: miEAA, miRTarBase mature

microRNAs (7):
- hsa-miR-7702
- hsa-miR-6891-3p
- hsa-miR-8064
- hsa-miR-1228-3p
- hsa-miR-3074-5p
- hsa-miR-670-3p
- hsa-miR-6072
